Organism: Mus musculus
Source: Mouse Genome Informatics, Mammalian Phenotype annotations of single-gene genotypes

Genes whose perturbation gives this phenotype (2):
- Mterf4 (mitochondrial transcription termination factor 4): Mterf4<tm1.2Lrsn>/Mterf4<tm1.2Lrsn> PMID:21531335
- Tfb1m (transcription factor B1, mitochondrial): Tfb1m<tm1.2Lrsn>/Tfb1m<tm1.2Lrsn> PMID:19356719

Phenotype: absent optic disk
absence of the area in the retina where all of the axons of the ganglion cells exit the retina to form the optic nerve
Identifier: MP:0011389
Synonyms: absent optic disc
Parent terms: is a abnormal optic disk morphology
